# TCA-BCAA iModulon

Organism: Sulfolobus acidocaldarius DSM 639
Source: iModulonDB, dataset modulome
Method: independent component analysis of an RNA expression compendium
Expression variance explained: 1.91%

Member genes:
- leuA (SACI_RS04490): 2-isopropylmalate synthase, Homoacontiate hydratase (lysine) [Amino acid transport and metabolism]
- Saci_1004 (SACI_RS04795): hypothetical protein
- Saci_1028 (SACI_RS04910): acetyl ornithine aminotransferase family protein [Amino acid transport and metabolism]
- ilvC (SACI_RS07430): Ketol-acid reductoisomerase (NADP(+)) [Amino acid transport and metabolism]
- Saci_1560 (SACI_RS07435): ACT domain-containing protein
- ilvB_2 (SACI_RS07440): acetolactate synthase large subunit (branched AA) [Amino acid transport and metabolism]
- pchA (SACI_RS08920): aldehyde dehydrogenase family protein [Energy production and conversion]
- yveA (SACI_RS10580): APC family permease [Amino acid transport and metabolism]
- aceA (SACI_RS10590): isocitrate lyase [Energy production and conversion]
- iorB (SACI_RS10770): indolepyruvate oxidoreductase subunit beta [Energy production and conversion]
- iorA (SACI_RS10775): indolepyruvate ferredoxin oxidoreductase subunit alpha [Energy production and conversion]
- porC (SACI_RS10880): 2-oxoacid:acceptor oxidoreductase family protein [Energy production and conversion]
- porD (SACI_RS10885): 4Fe-4S binding protein [Energy production and conversion]
- porA (SACI_RS10890): pyruvate ferredoxin oxidoreductase [Energy production and conversion]
- porB (SACI_RS10895): pyruvate synthase subunit beta [Energy production and conversion]
- gltB_1 (SACI_RS11230): glutamate synthase (nitrogen uptake) [Amino acid transport and metabolism]
- gltB_2 (SACI_RS11235): glutamate synthase (nitrogen uptake) [Amino acid transport and metabolism]
- cimA (SACI_RS11255): (R)-citramalate synthase (isoleucine) [Amino acid transport and metabolism]

Category: Amino Acid & Nucleotide Biosynthesis
